Factor: ZMAT5 (zinc finger matrin-type 5)
Species: Homo sapiens
Database: ChIP-Atlas target genes
Method: ChIP-seq peaks within 1 kb of the transcription start site, averaged over public experiments; at most 1,000 genes are listed

Genes ranked by mean peak score (840):
NPAS4, XKR7, IQSEC3, MTRNR2L2, HTR5A, MTRNR2L8, CELSR3, GLRA1, L1CAM, RAB37, CPLX2, RANBP3, CHGB, BARHL1, EPHA10, SNAP25, MAPK8IP2, SCRT1, NTSR2, KDM3A, LHFPL5, ABCC6, SST, UNC80, TIGD1,
EIF4E2, RNF130, CDIP1, CCDC92B, HEMK2, SNRPB2, H4C12, STX16, KCNK12, HECTD1, DTD2, CASC3, RMND5A, PTPRS, PTPRN, SLC25A21, SCGN, MFF, RPL31, CCNL1, IKZF3, SCFD1, MIA2, G2E3, ODC1,
HPCA, WTAP, SOD2, RSPH3, MMP24, HES3, NDUFAF5, FAM227B, ESF1, DTWD1, NBPF1, INTS12, GSTCD, SCRT2, RBM28, MOB4, CHRNB2, CMTR2, ANKRD36, PCNA, CRLS1, OPA1, NME1-NME2, NME1, CEP295,
KATNA1, BRMS1L, AATF, MTF2, PRMT5, NUBP1, MED23, THOC3, ABCA3, MBIP, RABGGTA, ZC3H6, SLC7A6OS, PRMT7, HES6, DCAF10, NRL, ZNF292, TINF2, DCAF11, COPS8, TMEM230, PEX3, ETNK1, ADAT2,
E2F6, GCFC2, UBE2Q1, TTPAL, VGF, ACBD6, DNAJC6, DDX18, TEX14, RAD51C, DYNC2LI1, IFT38, IRF9, AAR2, SNRPB, SLC44A1, PSMD9, MAT2A, HPD, NPPB, FITM2, PGBD5, POLR2J3, PMVK, ARL6IP1,
TRMT61B, PET117, KAT14, IPO4, NCOA3, GTF3A, SLC25A10, USP14, POLE4, SAYSD1, ZCCHC7, EML4, TSLIG3A, CCNC, DYNLT2, SRRM3, RBM12, ERMARD, CPNE1, VTA1, NMBR, PPP1R3C, MIPOL1, DHRS4L2, TRIP4,
IARS1, PBRM1, GNL3, CYB5R4, MSL2, LAMP1, SNRPD1, PMS2, PALB2, DCTN5, CHGA, BBS5, AIMP2, RFC1, STAT3, NUCLEOLIN, HDAC4, GOSR2, ZFP1, TMEM14A, SVOP, NOC3L, L3HYPDH, JKAMP, MKS1,
WDR35, CLN5, ABCF1, PCNX4, HDAC2, NAT10, MRPL3, FANCF, SOWAHC, SEPTIN10, CERS6, VARS2, STK25, PNPT1, IFRD1, AGPS, ZNF84, NSFL1C, LYPLAL1, LRRC59, ACSL3, PIKFYVE, LRCH3, HEATR6, CLK1,
CKLF-CMTM1, CKLF, POGK, NAGK, MTERF1, MRPL38, EPM2A, AIP, PRMT9, OSBPL8, MRPL44, PDE1C, MARCHF4, CPNE4, TANK, EIF4A3, CRNKL1, CFAP61, FASTKD4, ATP5F1E, SEC23A, RMND1, COMMD1, DCPH1, SLC35F5,
ESD, PIGF, GTF2H3, EIF2B1, DNAH14, CRIPT, RTEL1, FANCL, SIRT1, KIF2A, ARL14EP, USPL1, SLC35A3, HMGB1, BIRC6, ZGPAT, TRIM8, TBC1D13, RGPD8, RGPD6, RGPD5, PRMT2, POLG2, KRI1, ARFRP1,
ZNF337, SRSF6, SLC39A3, MRPS35, EAPP, CPPED1, STX18, STMN3, SLC35A1, PRKDC, MCM4, HEATR5A, TAB1, SUPT3H, ANKRD36C, PLEKHM3, MRPS15, KIFAP3, ITPRID2, ING3, GRIA2, CCDC107, TMX3, CDC50A, OTUD7B,
GEMIN6, FAM177A1, ENOSF1, CCDC102B, TCIRG1, PDCL3, PCBD2, ALS2, UCHL3, TOB1, RBM45, HEXA, CRH, COMMD6, CCDC138, RPS15, NSUN5, GGA2, TRPC4AP, TRIM44, TOMM34, SUMF2, STX4, RPL37A, KIAA1958,
EIF4G2, HSDL2-AS1, CIMIP6, UTP18, UFL1, TRIAP1, TMEM242, SMIM26, SF3B6, MBTD1, KANSL3, GPCPD1, FAM228B, DPY19L4, AGGF1, ACBD3, TRIM37, SCAF11, PUM2, MIEN1, IMPDH2, CD320, ARID5B, WDR33, NUDCD3,
NFE2L2, YAE1, MNAT1, DCP1A, TRMT6, SOD1, SMARCA5, SLC35B3, PPP1CB, MTX2, MCM8, H4C11, FILIP1L, NECAP2, HNRNPF, GINS1, FBXL4, ATP6V1B2, OLA1, DHDDS, BUD13, ARHGDIA, TOMM5, RPL38, RBAK-RBAKDN,
RBAK, PGRMC2, NOL7, GMCL1, GCA, FARSB, CUL9, C6orf89, ATG10, DNAJC11, CETN3, NOC4L, DDX51, ZCCHC3, PIGU, LOC389831, GEMIN2, CAMLG, ATF2, ALKBH2, TP53I3, TM9SF1, RIF1, NFU1, MRPS18C,
KIF15, KIAA1143, IDH3B, HELQ, GORASP2, ERCC6L2, C10orf88, XRN2, TMEM169, PLD6, PECR, FANCA, BPTF, AKAP9, ZNF391, TMA16, SURF6, SNRNP200, PARK7, NGDN, NAPB, IFNAR1, HSPE1-MOB4, HSPE1, HSPD1,
FAM162A, DUSP28, MIX23, ZNG1E, ZNG1C, ANKMY1, SDR39U1, MRPS23, LRIF1, EIF3CL, EIF3C, DENND6A, COG7, ZNF219, VRK2, UBAP2L, TMEM217, TBC1D22B, SRPK1, SNX14, PACC1, MAP1LC3B, ICE2, FBXO31, CIAO2B,
CES2, LTAP1, ZFR, TUBD1, RPS6KB1, PSMD14, KDM1A, HM13, EFCAB13, CBFA2T2, SDHAF4, PRRC2A, NSG2, NCOA5, MRPL53, MPHOSPH6, MORN2, DHX57, C7orf25, AHI1, WDHD1, VDAC3, UBE2V2, TBPL1, SOCS4,
SLC19A3, SHLD1, RNF141, PFDN4, NR1D1, FRA10AC1, FANCD2, RPS7, KAT5, GGACT, CENPC, CCDC43, WDR36, TMX4, TIMM50, TCFL5, PSMF1, LYRM1, GOPC, FAN1, FAAH, DCUN1D3, TBC1D32, SRSF11, PDRG1,
NGEF, LRRC40, C14orf119, ACIN1, UBE2D3, STAT1, SF3A3, ROMO1, RLF, PRKRA, PJVK, NFS1, COPS7A, CISD2, TRPM7, TMEM181, SLX1B, SLX1A, PSMD7, PRORP, PPP2R3C, NHLRC1, MTMR2, LSM2, HACE1,
H3C3, FBXW2, CWC25, BOLA2B, BOLA2, ALG5, ABHD12, UQCC1, SLC25A51, SERINC3, KLHL32, TFB1M, SPTSSA, SEC31B, RCBTB2, NRSN1, NAGPA, HADH, FAHD2A, CCDC126, BLOC1S6, ZSWIM7, ZNF473, VRK3, TTC19,
TMEM116, TCP11L1, STARD4, RPF2, PKIG, OXA1L, NCKAP1, GINS3, ERRFI1, ERP29, CD302, WDR70, WASHC4, SNX17, PAQR4, NAMPT, LDHA, EXOSC9, EIF2B4, DDX1, ATIC, ANKRD36B, AMZ2, ABCC10, VPS16,
UBLCP1, REXO2, PCED1A, MTHFD2L, MIS18BP1, EIF3M, ZNG1B, ANKRD17, SLBP, SHQ1, SELENOT, PTPN4, LRRC37A3, B3GAT2, ARL2BP, ANKAR, TRIM9, THG1L, SMC5, SDHAF3, RTF2, NDEL1, MBD4, IFT122, HAAO,
ZNF248, TACO1, SYP, PLAG1, NUDT3, MTHFS, GTPBP10, DNAJC19, CHCHD7, C4B_2, C4B, WWOX, TSEN15, TMEM186, SRSF7, RPL22L1, RANBP2, POLR2C, PMM2, MEMO1, LEMD3, KANSL1, ESYT3, ALG9, ABT1,
ZKSCAN8, GPN3, GLG1, FAM216A, CDCA7, ASNSD1, ASDURF, TUFM, THUMPD3, SH2B1, NOB1, MRPS9, FOXN2, ERCC6, CREBZF, COA1, ACY1, TPD52L1, SMAP1, SAMHD1, RPTOR, MYH7B, GSS, FAM120B, CEP350,
C17orf75, TRMT10A, TDP2, STAU1, RPL24, RDH14, RAD50, PHF3, MTTP, DHRS4, DDX27, DCPS, CFDP1, ATP5MJ, ANKEF1, ACOT13, USP28, RWDD1, NOL11, MTHFD2, LTV1, LAMTOR5, WDR74, GRIN2A, FAM47E-STBD1,
FAM47E, STAMBPL1, MFAP3, GXYLT1, FAM114A2, DUSP11, DTWD2, BBS2, ACTR5, VPS33A, TSFM, POLR3E, PAFAH1B2, MFSD1, HEXIM2, GOT2, DRG2, CNTRL, C5, ATRN, ZNF184, SEH1L, RAB3C, EXOC6B, COCH,
CNPPD1, ZNF548, WDR45B, USP40, THAP9, SEC31A, OSER1, HDDC2, EPS8, CUL5, CTNNB1, CDC27, ATG5, UBR7, TM2D1, SIAH1, RAB4A, NPRL2, NEK10, IFT52, GON7, DSN1, DPY30, CYB561D2, ARPP19,
AGL, ZNF425, ZNF398, SDHD, NRBF2, FANK1, DR1, CHAMP1, CFL2, ATP5PO, ARMC5, XPO5, VEZT, USP4, TCAIM, STK33, SERBP1, POLH, PLA2G12A, PEBP1, H3-3B, FGD6, BEND3, UCHL5, TMEM14B,
RO60, KIAA1586, CISD1, SLC36A4, N4BP2, MRPL58, HLCS, FBXO33, CCDC171, ZNF846, WFDC3, TXLNA, THUMPD2, MZT1, DNTTIP1, CCNDBP1, BORA, ADPRS, TXNDC15, TOP1, RAB18, NOMO3, NOMO2, MYNN, HARS2,
HARS1, ZNF212, GTF2H2C_2, GTF2H2C, ESCO1, EIF2S2, AP1G2, PMS1, OXSM, ORMDL1, NREP, NGLY1, ITFG2, HBS1L, CCT4, ALG1, ZFYVE27, SPEF2, RSL24D1, RALGAPA1, LDAH, KDM8, FAM149B1, ECD, AP5S1,
TRMO, TMEM65, STK4, SLC30A6, NUDT16, LUC7L, LATS1, HEXD, DNPH1, CSE1L, CCDC59, TUBG2, RTL10, PRKACB, PLS1, NUP153, IVNS1ABP, H4C15, H4C14, GNB1L, C8orf33, WHR1, PHAX, DXO, ZSCAN12,
ZBTB9, PRR19, PAFAH1B3, LRRD1, GZF1, DHODH, ZNF599, TOR1A, STRN3, SMAD5, NANP, KNOP1, CHEK1, AP4S1, SRPRB, CEP131, UBOX5, LYRM2, FASTKD5, GFPT1, FIS1, CHD8, ANO6, VPS29, RAD9B,
KPNA2, KCNAB2, POLA2, MTCH1, TXNDC9, FSD1L, EIF5B, MAPK1IP1L, CBX1, APC, SUMO1, SERINC1, PKIB, USP33, PDE4A
